Organism: Homo sapiens
Source: miEAA, miRPathDB Reactome mature

microRNAs (6):
hsa-miR-1268a, hsa-miR-1268b, hsa-miR-1287-5p, hsa-miR-493-3p, hsa-miR-585-3p, hsa-miR-6821-5p

microRNA set: Inactivation recovery and regulation of the phototransduction cascade
